PKNOX1 (PBX/knotted 1 homeobox 1) (part 4 of 4)
Homo sapiens, GTRD 20.06

Method: at least one ChIP-seq meta-cluster of the factor in the promoter, -1000 to +100 bp from the transcription start site

Bound genes, continued:
SELENOK, PHLDA1, PTPN9, TICRR, DES, WBP11, LONP1, ENSG00000272827, VPS37B, KAT8, VPS26C, GPX3, ST7L, SELENOOLP, PRKCSH, C12orf75-AS1, RSPH3, EIPR1, ETS1-AS1, CLN8, BCL6B, SNAPC3, GLS2, CCDC30, ATP5F1B,
IMP4, ESCO1, UGT2B11, NCAPG, RPS16P6, ST3GAL5, PPFIA3, POLK, LENG1, ETV4, MIR3180-5, LEKR1, CTU1, ALDH6A1, TRMT2A, ZMYM4, HSD11B2, IGFL2-AS1, SLC41A1, ZNF761, SLC71A3P, FAM169A, MROH8, ENSG00000228667, LINC00654,
ENSG00000261348, RPL32P30, PCDHA1, BCOR, NAA15, FOXP1, ENSG00000267507, AC078883.2, PGD, SMG5, STRADB, USP1, ENSG00000249514, PDCD6IPP2, ENSG00000249262, AC007991.3, HNRNPU, FGFR2, ENSG00000248415, FNDC3B, IRX3, SLX4IP, GABRP, MTERF2, TMEM94,
PRKCD, ILF3-DT, ENSG00000260007, AC078776.1, MFSD12, LRRC37A5P, RLF, AC092953.2, PPOX, ANKFY1, TRIM58, MCF2L, RGR, ENSG00000235785, ARL4A, ENSG00000259669, RPL13, DMD, C1D, MIX23, RNU6ATAC, ENSG00000279859, NECAP1, LINC02346, GNPAT,
LURAP1L-AS1, CAMSAP2, CSRP1, RAB40C, ILDR2, WARS2-AS1, PPP1R17, FLOT2, ESR2, SCO2, PEX6, MIR3202-2, AC022098.4, ZNF213, ENSG00000234967, LINC00454, TRCR1, SYNPO, EMC1-AS1, GNB5, LMAN1, NCAPD3, LOC101928093, DRC3, JAKMIP1-DT,
RASSF2, VSTM4, CUTA, AREL1, MAT2B, FBXW11, RNU6-1034P, KIFC1, ENSG00000258754, SIRT3, CIP2A, TMED1, ZNF284, ACAP3, KIF7, DAND5, KDM1A, PLCG1-AS1, HSP90B1, MYOCD, WTAP, SMPD4BP, CHCHD7, ZGPAT, AC013565.3,
ENSG00000268858, TBC1D14, AIG1, ENSG00000259348, MAFB, ENSG00000263453, SOAT2, ENSG00000229927, SRRM3, ZNF394, MATN1-AS1, NME9, ENSG00000228265, ZNF25, RP9, COL6A4P1, NDUFV2, ZKSCAN1, TAGLN3, ENSG00000243193, ALDOC, CUL3, PCGF3, ENSG00000237854, NUP88,
CRY2, ANXA6, CDH15, AC053503.5, ELK1, NUDT19P5, FAM222A, ZNF778-DT, VPS4B, C1orf50, GEMIN4, MIR4293, PIEZO2, ZNF326, ECE1, ENSG00000245059, VSIG10, CENPQ, LINC02583, SURF2, GMPPA, FDXACB1, TSPAN19, RALGPS2, ENSG00000237352,
MIR23A, RDH12, KARS1P1, SRRM2-AS1, CCN5, PLA2G4C, IKBKB, TMEM230, TM2D2, ELP5, GABRA1, ZNF460, HAVCR2, C4orf36, MIR3160-1, CPEB1, ZNF317, RSPH1, VKORC1L1, C1orf185, ENSG00000282728, ZNF264, AC104389.5, NARS1, MCFD2,
PEX11G, B3GALT9, KANTR, NDUFAF5, TAF1A-AS1, MIR6775, MRPL9, TMC6, CDKN1C, LOC124904769, TSHZ3, POT1, AC010333.3, ENSG00000255139, ITGAE, IRS2, RNF5, SLC25A38, LINC00958, ENSG00000237276, ACSS1, WDR55, RNA5SP293, BX284668.6, EIF3I,
HEBP2, GPR183, GINS4, TCF25, RCBTB2, DNASE2, KDM1B, SLC27A5, IDS, PSMB6, LTBP3, ENSG00000259115, LINC01485, IL15RA, TADA2B, SNORD82, SRF, TAX1BP1, ATP10D, RNF25, PSKH2, Z98752.4, IFT57, MRPS16, OCIAD1,
GPR161, TRPC6P7, KLF10, HOXA2, NUP153, SECISBP2, AC115618.1, MIR3681HG, HBEGF, CDHR3, MIR22HG, FHL2, ENSG00000186448, ASH1L, RLIM, CDKN2A, AC117386.2, TGFB3, ENSG00000254854, MYOT, SLF1, ENSG00000224758, UBQLN1-AS1, ENSG00000258674, ILKAP,
PIWIL2, ZNF440, HCG18, LOC105373418, ZNF431, TFEB, CLUL1, SLC39A6, RNF139-DT, PHACTR2, MAPK14, ENSG00000279803, CREB3L2, POLD1, OR8Q1P, MIR4767, CFD, ENSG00000255835, ADK, ACAA2, HSD17B7P2, PKN2, NDUFV1-DT, ZNF740, PIDD1,
CD276, NMT1, OXR1, FARP2, SLC38A9, CCSER2, RNF217, NOP53-AS1, MOV10, MYLIP, AC091212.1, AK1, GBA1, ZFYVE28, MBNL1, PURA, CNOT7, GFOD2, ENSG00000231513, HNRNPF, ZNF274, RHBDD3, ZBED6, RPL10, BAMBI,
LOC101928782, TRIM7, TTC39A-AS1, RETSAT, CSMD1, RAET1K, OTUB2, BRD2, WAPL, GRK4, PROCA1, FBLN2, RABGEF1, NDUFA13, JUP, AL359636.2, SELENOW, DPYSL5, LYPD3, VXN, TATDN3, PRKN, CRADD, PABPC4, ENSG00000243479,
EME2, ACSL5, RNU7-161P, PHF1, SREBF2, LINC01607, DDA1, ENSG00000232722, OPTN, PPM1L, STYX, EAF2, KLHL26, RPS19, TRIOBP, LOC105370532, NFKBIL1, EPN1, PRP4K, CNOT1, SETD3, INTS3, SHOC2, ENSG00000225264, PEX1,
EIF4G1, MIR432, PIN1-DT, PANK4, PSMC2, YARS1, CCDC3, LOC102546299, ERLIN2, ENSG00000244062, CACNA1E, MIR1208, PPP3CA-DT, LRRC14B, SNORA16A, KDM2B, TRAJ23, HOXD8, ENSG00000258677, ENSG00000281039, PAIP2, SAFB, MCCD1, THRB, AGBL5,
ZNF234, KIF13B, ENSG00000272172, MIR6830, LINC02002, AC123786.1, OTULIN-DT, IGLV3-10, AFG3L1P, NBEAL1, LENG8, LIN28B-AS1, ENSG00000257345, SEC13, AL590483.2, GTF2IP1, CYB561A3, PDE7B, OSBPL9, DICER1, MSANTD3, GCSAM, RNU1-19P, CEBPB-AS1, ZNF850,
AC011726.3, BMF, ZDHHC9, WDR37, ENSG00000266304, MAF, NUCLEOLIN, H3C1, ZNF473-AS1, SMARCA2, C2CD2, BCL9, SMIM2-AS1, PTPRH, ENSG00000270711, SPI1, VPS52, ZNF510, RBPJ, LDLRAD4, CNN3, TOX2, TATDN1, CCDC171, ROMO1,
NRSN1, JPT2, AL645608.2, FKBP14, APLNR, AL499627.2, PIK3CG, CCND2, HMGN1, CHFR, MAP3K7CL, ENSG00000279520, CYP4F11, BTD, SP140, SAMD11, KCTD7, BTBD3, MARCHF6-DT, CALCOCO1, MAST4, DHX15, GTF3C1, CACTIN, SLC25A28,
MOCS2-DT, RPS15AP15, PDIA6, TIMM50, AC131212.1, CELF3, TMA7, ENSG00000267282, STPG1, C12orf42, TSPAN32, CAMK4, LINC01332, KDM5C, SP1, ANKHD1-EIF4EBP3, PRR13, EAF1, OMA1, METTL15, COX10-DT, MIR3912, AC004156.1, RNF181, HSD17B4,
SC5D, DHODH, CMTR2, ARL2-SNX15, FBXO28, FPGS, MKKS, LINC02356, JPH1, ENSG00000227540, ADARB1, RAB1A, SEL1L2, CD22, MIR5093, APLP1, PLEKHA1, ENSG00000265342, AC005753.1, TRNAU1AP, SMAD1, PEF1, ZNF519, LENG8-AS1, ZNF180,
ENSG00000237118, POC5, CCDC184, SLC15A3, PHF7, NR1I2, RGL2, SYF2, HSPA14, ENSG00000228860, TSSK3, RNFT2, ZNF281, ZNF444, E2F3, WDR19, AC011468.3, LINC01513, ZFTRAF1, SLC31A1, TMEM208, CDYL, MIR4482, RBM39, EPB41L5,
MSLN, CAPN7, BDH1, RBM48, AC004449.1, ENSG00000279201, LINC02848, ETFB, PDS5B, WRNIP1, SMARCD3, APELA, SNHG26, EPOR, PRDM10, TSPYL5, PPP2R1B, SAMD12, SPMAP2, RBMXL1, AC008875.1, ZNF143, ENSG00000280351, CBR3-AS1, ETFBKMT,
CRYGN, TRAPPC6A, RPS3P5, SCN4B, MPHOSPH10P1, FAM107B, KDM3A, LOC105373888, AC020978.4, DEF8, ENSG00000280365, DBNDD1, AL451085.1, GRAMD2A, KRT7, RBL2, THOC5, TMEM267, OTUD4, CD226, AP002383.2, HNRNPAB, FUZ, PICALM, AC084036.1,
AC124276.1, KCTD14, AC093010.2, ADORA1, PCED1B, EIF4ENIF1, GPR155, ENSG00000225762, LOC124901528, DDX1, IFI6, AGTR1, NES, ATP1A3, FER1L4, S100A11, TRGV11, CLDND2, CD109, ZBTB49, RBFOX2, SCN2A, SPATA31A6, ALOX5AP, NDC80,
CAPG, ELP4, SFXN3, SLC17A1, NGEF, SLX9, AL138831.1, LINC02891, ENSG00000244541, LOC101927018, PIN1, SCYL3, TIGD2, EHD4, IFIT5, ACP2, FAM86C1P, ENSG00000274322, ENSG00000257906, HSDL2, SERTAD1, SLC25A19, ENSG00000133961, FZD4-DT, ACBD3,
UBN1, ENSG00000255144, AC012181.1, ORAI1, ENSG00000230313, ENSG00000228801, TAC3, SLC48A1, MSL2, FMN1, APLF, AC134772.1, MIR933, GLIS2-AS1, GTPBP2, CFAP36, SERHL2, RNU2-6P, PDF, OTUD6B, PCDH10, ENSG00000239453, LINC00970, ENSG00000244649, TPPP2,
ZNF547, PRPF6, BCAR1, AL031600.2, AC135178.4, ATAD1, MCM5, FAM157A, OR7E46P, MAN2A1, DAPK2-AS1, TRMT10B, MFN1, KLRG1, FRY, FMNL3, ENSG00000237298, FAM229B, OR2H1, TBXA2R, ENSG00000279048, AL449266.1, STX1A, AD000671.3, OTOAP1,
SGTA, PCYT1A, SPATA2, FBXL6, RSU1, FRYL, SEMA3C, AC079305.1, MDH2, PTGR3, ADAMTS17, CYCS, CNR1, ZBTB48, SLC35G1, ITM2A, UPF3B, MACC1, PPWD1, LAPTM4A, CSRP2, ENSG00000279106, MANBAL, ARL13B, JRKL,
ENSG00000186493, CACUL1, MIR4669, HYLS1, NEK5, AC016405.2, GTF2A2, YIPF3, ZNF492, MINDY3, AC243571.2, WDR5, ATXN7L2, BZW2, GRHL1, GTPBP1, AL512408.1, DGCR2, SHCBP1, PPM1G, RNU6-430P, MIR4633, NAA25, ATG16L2, UTP11,
CDR2, TUBGCP6, AF111169.3, GLRX5, SMUG1, EFCAB10, AC135279.4, FAM156A, FER, AC000372.1, SMTN, ENSG00000274396, RAB27B, CHMP4B, MACF1, LINC01278, IL1A, ENSG00000170919, KLHL25, CADM2, VIM, BFSP2-AS1, LINC03102, EOLA2-DT, ELOVL3,
TIMM8B, TCF7, ARHGEF10, TUBGCP5, TMEM79, ZMIZ2, UBE2G2, SLC4A4, ZNF134, RPL39L, EPB41, HDHD5, PLEKHH3, C17orf75, ANKRD54, TMEM63C, CRB3, APEX2, ATF7, SUCLA2, CLNS1A, TIMM10B, GLOD4, HCG27, MYOM2,
SIX1, MRPS31, ENSG00000214106, FGD4, PLCD4, CDK5RAP2, CD96, SFT2D3, ARMCX1, PRSS30P, ENSG00000227755, MRPS22, SNCB, CD63, ENSG00000249372, CEP120, PFKM, ENSG00000279378, PPP1R37, PHIP, C19orf67, FERRY3, SCML1, MARK2, FAHD2A,
SCAMP4, EP300-AS1, SNPH, RAB35, NCLN, DZIP3, SYMPK, CHML, RNVU1-2A, ENSG00000224505, SHARPIN, MAPK8, TOR1B, CPS1, PDCD1, SSR3, IL34, NSA2, LOC124900361, AC022364.1, E2F8, PNN, WDR77, MOV10L1, RAP1GAP2,
CIZ1, ZNF8, AP3B1, AC008735.2, DOP1A, AC245052.7, ATG7, RN7SL697P, PIGT, RRM2B, PABPC1, CNOT10, RIC8A, ZBTB7B, NQO1-DT, ENSG00000226912, JAG2, MINCR, RNU7-27P, LOC101927993, LEPR, GEMIN8, IFI16, MCM8, UCK2,
ZNF76, CA11, LIX1L-AS1, ZG16B, AC098934.4, ENSG00000216331, AC007953.1, NICN1, YWHAH, KLF1, SMAD4, HECTD1, PKNOX1, ST8SIA4, ENSG00000263020, AL354984.1, FZD3, ZNF767P, PNCK, EMG1, AC122688.2, PARK7, KICS2, XPC, SP7,
CASP5, ENSG00000225969, LMNA, ENSG00000227775, HAND2-AS1, KCNH8, MROH1, MERTK, ENSG00000263096, MAD2L1BP, GDAP1, AC068790.3, MTOR, NLK, CLCN6, DMGDH, TTF2, AJ003147.2, ENSG00000200895, RRP7A, ENSG00000229140, MOB1A, LINC01555, DPY19L3, RELL1,
GNB2, DTX4, ATP6AP1, HBE1, CRAMP1, ENSG00000255439, TBC1D23, SPC25, AL603840.1, RPL36P10, AC005342.1, DTNBP1, FANCL, FRMD5, ZNF436-AS1, RNASEH2A, MICAL3, GPR137, ENSG00000273340, ENSG00000260213, SELENOM, TENT5C, AMOTL1, MAPDA, MIRLET7I,
MVD, PGBD4, UBE2L3, ANKRD1, CDC25B, URB1, SNX15, NOL6, LOC105374901, MANEALP1, SLC39A8, ENSG00000227492, ENSG00000203497, EDDM13, ENSG00000267773, PRDX6, ID2-AS1, ARHGEF2-AS1, CCDC51, GNB3, SCARNA17, KDSR, ENSG00000259066, ENSG00000253552, AKAP8L,
PNPLA2, ZSCAN5A, AC034102.3, GGPS1, DDX49, MITD1, HOOK1, POU2F1, KHDC1, PDCL, PDS5A, GCGR, GRM3, ENSG00000229407, TNPO3, MIR3666, IGF1R, SFXN5, EFCAB14-AS1, CNOT6L, UNK, PER3, ENSG00000269307, TDP2, ATF3,
KIF22, FAM219B, AC023825.2, PSMC3IP, SRCIN1, ENSG00000228293, MAGI3, H3C4, VCL, AGGF1, TUFM, AL035458.2, PPP1R15A, ENSG00000248092, C14orf119, CCT7, LOC101928450, ZNF695, ZSCAN31, BRF1, NSD2, MIR3913-1, ENSG00000259788, MCPH1, TAPBPL,
PRPSAP2, SLC51A, ARHGEF1, ENSG00000280904, LHX8, CSNK1A1, LINC02950, CNOT6, COPS7B, ENSG00000252139, DDHD1, PHB2, CDH1, DENND2B, NFE2L1-DT, COL4A6, ABCA15P, ZNF787, ZNF100, THUMPD1, PNPLA8, AC100871.2, AL157400.5, CHPT1, UCHL5,
EVPL, ABHD3, AC009336.1, ENSG00000261067, ENSG00000253429, ENSG00000279164, SYNE3-AS1, ENSG00000256837, GDF9, ENSG00000253603, PSORS1C1, COQ7, DLL3, SLC25A27, DLK2, DDX18P2, SNW1, ENSG00000255234, RABGEF1P2, NXT1, TRAF7, AC093249.2, LFNG, LINC02281, CHURC1-FNTB,
GAL3ST1, ENSG00000278039, A3GALT2, BCS1L, RPS6KA5, ENSG00000259404, FMR1-AS1, AP001893.3, SLC3A2, TXLNA, ENSG00000260475, SCN4A, VPS51, ENSG00000253917, TMEM108, TOB2, EMC10, PPIG, USP40, ENSG00000256632, ZNF781, AC006148.1, SEMA3B, TMED8, IRS4,
ZNF335, DNAJC19, CKLF-CMTM1, ENSG00000234663, ENSG00000279746, BCL2L1, ZNF622, CENPX, ENSG00000253882, NACA4P, TERF1, ADNP, EPB41L3, FAM168A, EIF4E2, ANKRD17, C1GALT1, FRMD6, SPOCD1, PIGX, ZFP36L1, CSRNP3, HMGN2, SMAD2, CHST12,
MED26, IBTK, ATP6V1FP1, REXO5, AP1S1, JAZF1, SUGP1, AMPD2, AL513314.1, IARS2, STON2, CZIB, ATPAF2, HSPH1, GLI3, CIB2, TMEM87B, TRIM16, AC106744.1, CDS2, HOXB2, GUSBP1, ACTR2, CPB2-AS1, ENSG00000259288,
NMRK1, TRBV20OR9-2, ENSG00000255198, MEGF8, DIS3L, PPP1R3F, APOLD1, IGF1, TOP1MT, AC105105.1, CWC15, FCF1, ENSG00000249888, UBR5, H1-2, AL355001.2, GABPA, AL138966.2, PDSS1, AKNAD1, RBKS, HNRNPA1, SNHG25, AC025283.2, MYCBP2-AS2,
LINC02831, ENSG00000213160, GMDS, LAS1L, PRECSIT, UBQLN2, DNAJC30, ABT1, UBN2, TVP23A, NUP214, UBE2E2-DT, ITGAM, ENSG00000278999, TTC13, CERS4, ERICH6-AS1, ENSG00000261717, SLC10A7, ZNF814, IP6K1, ENSG00000249840, FAM204A, COX11, TENT5B,
MCUR1, SV2C, MIR1298, ZNF584, RNVU1-3, MECOM, RNU6-1039P, SDC2, LIMD2, HNRNPC, LINC02897, WDPCP, ENSG00000272822, C5orf34, CYLD, SEC24B-AS1, TCF19, KLHL27, ACTL6B, ZNF273, H2BC13, RASGRF1, ENSG00000206145, ZNF561-AS1, SMARCD1,
TATDN1P1, TMED10, AC124067.1, CFAP20, AC022784.6, SLC30A9, IER2, MYCL, ZFYVE16, ENSG00000279176, GNAZ, STK36, ENSG00000154874, PPIL4, CD36, TRAPPC11, CCDC28B, ENSG00000282278, PCP4L1, MIDEAS-AS1, BTK, BRICD5, CKS1B, ZNF680, RPL12,
TNKS, SEMA4A, ADGRA3, ZNF254, IGSF9B, JCAD, AL139383.1, EIF1, TBC1D12, RNU6-401P, PLEKHD1, NOX5, HCFC1-AS1, ABLIM2, HRAS, GID4, FYB1, MPHOSPH8, LOC389602, KRTDAP, LMF2, ENSG00000246982, APTR, ETHE1, SH3GLB1,
ENSG00000260498, HOXA6, BMS1P4-AGAP5, AC008494.3, ZDHHC6, FKBP1A, WDR81, STAG2, RPS6KA1, ENSG00000262587, TRIM80P, TUT1, ZNF628, ENSG00000245552, SLC2A1, LOC124900291, SPECC1L-ADORA2A, AC008686.1, SUFU, ULK4, DROSHA, ZNF552, BPNT1, TBCCD1, ZNF559,
LINC02912, HDAC11, SAMD3, ENSG00000259196, CNIH2, RN7SL442P, PTPRE, FAM86B3P, LTBR, RNU6-1216P, RNASEL, FBXL5, PDZD7, ERLEC1, STAMBP, POLR3D, HIPK1, H2BC3, TRAV29DV5, LTA4H, SPPL3, SPECC1L, SYS1-DBNDD2, LOC124900268, AC011445.2,
PPP1R3B, ENSG00000276208, AC090164.3, AC009812.1, SPDL1, TTLL7, ENSG00000278969, NDUFC1, LINC01404, CAPSL, USP42, SYT17, CCAR2, ENSG00000261582, ENSG00000229388, ZNF709, OSBPL7, ENSG00000233255, MIR4466, ARHGEF5, LINC00160, MLLT1, ENSG00000256100, WDFY3, ZNF271P,
SKIC2, IGHV1-12, ALDH3B1, ENSG00000225760, PCNA, ACTN1, CCDC144CP, ATMIN, TBL1XR1, MESD, TRAV12-2, CNOT11, LIX1, STK32C, ENSG00000278963, NRBP1, ANKRD49, RPLP0, NOS1AP, ZNF233, ENSG00000228624, PACRGL, ZNF678, CAPSL-DT, SH3TC2-DT,
ENSG00000255236, RPL24, STK40, KRT17, ZNF16, CCT2, CCNK, MAMLD1, ENSG00000237137, SSX9P, EPHB3, WDR3, ENSG00000225978, MORF4L2, IL4R, PREPL, NAMPT, MLC1, SPRED2, TIAM2, CREBRF, GFRA3, ENSG00000230118, SCOC, NONO,
LINC03019, NINL, ZNF34, ACAT1, APTX, SYNJ2BP-COX16, ZNF252P-AS1, PRR9, ETS2, ZMPSTE24, QTGAL, ADARB2, RERE, MKRN1, NR2C2, TXNDC9, TMEM14B, HDHD2, AL451069.2, DHX38, ENSG00000259910, RALGAPA1, HLTF, ENSG00000257355, C1QTNF6,
LAMTOR4, STK10, PDXDC2P-NPIPB14P, SYNJ2, ZMYM2, STYK1, CRYZL1, SMURF1, SELENOO, AC092574.2, CLMP, PBX1, USP48, ARRDC4, EIF2AK3, NT5M, TAOK3, ENSG00000115239, NPAS2, AL121655.1, ENSG00000116957, PTK6, NARF, ACOT7, ARHGAP31,
ARL16, PRC1, CCDC192, HOOK2, ENSG00000226968, PAM, PSIP1, GOLIM4, DESI1, GSTT4, CHMP2B, LRRFIP1, EVA1B, ENSG00000215221, PYGB, MPC1, RTN2, GGT7, CELF1, RMP24, DDX19A-DT, EXO1, ENSG00000275559, HOXC13, ENSG00000249773,
S100A8, PRKD1, AL157359.2, DNAJC5G, LOC124904863, AC092868.2, SLC9D1, AL096814.1, MORF4L1, LINC02669, CALR, UBE2E2, AC015802.4, PALMD, MID1, ENSG00000259692, INIP, ENSG00000266950, TMEM18, ZNF320, SEC23IP, RNF139, LOC115308161, BIRC7, CLCF1,
ABHD5, CDNF, MIR30A, ENSG00000279908, CENPM, PANK1-AS1, PRR4, AL590867.1, CETN3, TIAM1, NLGN1-AS1, GART, AGRN, EMC9, EOMES, C16orf46-AS1, IL2RB, PITPNA, TTC24, FIP1L1, MLX, E2F5, AC010325.2, RN7SL692P, SPAG8,
TUBB4B, ENSG00000258704, MIR5689HG, SLC9C2, ENSG00000237499, RNF168, ZBTB11, STAU2-AS1, SUV39H2, BLTP1, SLC61A1, RGMA, DOHH, PRKAB1, EEF1A1P23, GFAP, LRRC45, NLRC5, OXLD1, TDG, ENSG00000279029, PRKACA, OR9M1P, FUT8, NEDD9,
SLITRK3, SPRING1P3, ZNF430, IL7, UBE3D, PPAN, TRAJ35, NBAS, SNORD60, SIKE1, ASB16-AS1, SLC25A10, PLXNB3, SERPINB8, ACER3, CA5BP1, NAP1L6P, MRPL43, ZDHHC16, EIF5, MTCO3P20, ENSG00000279489, ACAT2, ZNF696, ENSG00000267280,
CDC20-DT, CCDC71L, MEX3C, ZNF391, KF459542.1, WHAMM, ENSG00000281808, SAR1B, ENSG00000282381, ZNF684, ARHGAP21, SEC22C, DDX46, AF067845.5, YTHDF3, BLOC1S5, AP003498.1, MIR100HG, TOMM6, BRI3, POP1, GSTCD, RPS5, RN7SK, URM1,
DNAJC27-AS1, ENSG00000229386, MCAT, ZNF784, DAAM2, ENSG00000233806, FMOD, ARHGAP33, PPP1R21, TRO, TOMM5, TRAJ49, ANAPC4, FBXO24, SESN1, SIRT4, MRPS18C, MIR130AHG, MIR1302-4, HOXC5, RO60, GADD45B, DZANK1, FGF22, SNORD87,
HLCS-AS1, RBM23, SMTNL2, KCNAB1-AS1, TPRN, SNORD45B, ADSS2, YPEL5, SYCE1L, LINC01738, ZDHHC1, AC006116.5, RN7SL519P, COPS4, ANXA4, TTC4, ENSG00000271849, HOXB-AS3, BTRC, ENSG00000259053, TBC1D32, ITPK1, TBC1D5, RXRB, MKRN2,
MIR548AW, AC120024.1, MIR7845, N4BP2L2, ARGLU1, TRIM26, RAMP1, LOC124902923, RNU6-89P, LINC03033, PLA2R1, LINC00853, AC108482.1, RHOBTB2-AS1, ENSG00000269026, NFE2L3, ANK3, ZNF467, SMARCD2, ATF7-NPFF, TEKT3, IFT80, PTEN, ENSG00000277602, EIF2B3,
KRT9, MRFAP1, TMPOP2, MIEF2, LAMB3, PHF8, SMU1, SNORA26, CHERP, KLK12, SECISBP2L, TRIM27, ZBTB18, CC2D1B, MIR6508, SRRM5, PTTG1IP, GPC2, LINC03011, LAMTOR3, ENSG00000199218, DNAH8, XIST, NAP1L4, GDI2,
ENSG00000276784, ATG4C, GNAI3, BAZ2A, BCL7B, PDE4D, DAB1, RORA-AS1, IQGAP1, ARHGEF9, TIPIN, AQP3, MIR1245B, ENSG00000266844, WFS1, IFT140, PMS2P4, AHDC1, PI4K2A, TBC1D17, TSPAN15, JMY, CCZ1B, PFKFB2, KDM5A,
ENSG00000258380, FMC1-LUC7L2, NFE2L2, CHD1L, LRMDA, DRAM2, ENSG00000268870, SPACA5, SNX16, AC024575.1, RN7SKP141, WDR26, MARCHF4, JRK, AL513320.1, ENSG00000186369, MAP1LC3B2, ENSG00000258325, TPM4, HOXC-AS1, LINS1, FAH, ENSG00000257808, ST7-AS2, GYPE,
PPP1CA, PRPF38A, EMP1, ETNK2, OSER1, SLC25A44, ENSG00000245261, ICE1, RSRP1, WNK2, SYAP1, RANGRF, HSPA5, GCSH, LYSMD1, DPM1, BCAS3, ITGA11, PPP1R1B, GTPBP4, LINC02747, IVD, FNBP4, TTLL4, ZNF503-AS1,
ALDH3B2, AC067930.1, ZNF581, FAM133A, ENSG00000274798, LOC100420647, CWC25, YAE1, RALA, SLC35F4, IL11, DCK, CYP1B1-AS1, LMO7, AC074032.1, SAMD15, LINC01551, LOC124900275, MCM9, ENSG00000181222, PARVB, LRRC56, STRIP1, CCDC88C, FKBP6,
HBP1, ENSG00000233891, ZBTB26, ENSG00000247199, STARD13-AS, RIIAD1, RARA, USP47, TRAPPC9, TCTN3, DDX52, SPRY1, ENSG00000228903, ORC6, TCHHL1, MARF1, TMEM164, FAM161B, FBXO11, FBXO9, NMNAT1, KNSTRN, CD3E, CCDC77, CATSPER2P1,
ZNF80, PDXDC1, RPL29P34, HIRA, SPATA13, AC005537.1, BCKDHA, RAD50, ENSG00000235044, PHTF1, ENSG00000226419, PARD3, HNRNPLL, BIRC6, BAIAP3, TMEM175, RTN4RL1, SMG7, ENSG00000204188, HHEX, SALL4, CDCA8, ENSG00000275294, NSG2, BPGM,
CHTF18, MRPL20-AS1, RPL18, ZNF789, ESYT3, RUFY4, NUP62CL, COX8A, NDUFA5, WDR11, B3GALNT2, HIF1A, STT3A, CIT, VRK3, GOLGA2, DOP1B, INSIG2, FHIP1B, SIN3B, FOSL1, TWF2-DT, PURB, SH3YL1, MRPL38,
TTYH2, GFM2, LCA5, PRDX1, KLHL6, DCAF13, ENSG00000228393, ZNF141, AP001412.1, PCYT2, SBNO1, STIM1, HOXB-AS1, ZC3H12D, ENSG00000259164, TACC2, MAP4, PM20D1, ZNF669, ENSG00000225173, COG8, TRMT44, DNAJC9, SUGP2, HS3ST3B1,
GANC, SOWAHC, RPS9, RAPGEF6, FAU, LOC105372480, PCBP1-AS1, FADS2, LOC124900399, NRBF2, AL035420.3, CDK13, ZNF562, TDRKH, KLK8, UBE2I, ENSG00000226193, SNX5, SYVN1, NPAT, ID2, CDC50B, HPGD, TAAR1, EXOSC5,
VPS36, BBX, LRCH3, VKORC1, NUDCD3, AL022157.1, JARID2, Z99572.1, CDC6, HECA, MALL, RPRD1A, LILRB1, AFF1, IGFLR1, LGALS3, VPS13C, APOBEC2, ARID4B, GNAS, RTF2, ZNF626, GET4, CBX3P2, HEXIM2,
ENSG00000141858, PPP1R42, ENSG00000254119, LINC00703, ZNF436, GDE1, MIPEPP3, ENSG00000250770, POLR3F, ANXA1, HMGA1, SPATA20, ENSG00000236021, SPTLC1, LIG1, AL161756.1, EBF1, MIR3661, AC112907.3, POLR2H, ZNF227, RRP7BP, L3MBTL1, LRRFIP2, SNORD54,
ENSG00000237947, AK7, AC048344.4, LHFPL5, SLC22A1, AP003385.3, DTYMK, Y_RNA, CTSD, MIR4672, DNM1L, GRK3-AS1, SF3A3, ENSG00000275646, GABARAPL1, RPS12P28, ROR1, UBAC1, GPC4, AC026458.2, AP2A2, NACA, MED31, ENSG00000224311, LOC100419704,
ADGRL1, RAPH1, TNRC6A, PCDH1, SLC9A1, CDHR1, TCF24, TMF1, NEMF, ACTR1A, ENSG00000276302, ENSG00000224897, ENSG00000272896, BAHCC1, WDR83, RHAG, SKAP2, C9orf163, SLC17A5, TRAPPC12, ATF6B, C3orf18, SMAD3, JADE2, ZNF93,
BX539320.1, MRPL34, FN3K, ZNF670-ZNF695, ENSG00000229497, OVOL2, VHL, FBXW5, RC3H1, GAS5, IMMP1L, ZNF8-DT, SETD6, MSH6, ZNF77, AC034236.3, ENSG00000227245, SPEN, JMJD1C-AS1, CCDC66, GBF1, HSPA2-AS1, ZNF826P, ENSG00000231240, KIF2C,
ZEB2-AS1, FAM32A, WNT1, ERBB3, HTT-AS, SCMH1, MPZ, KLC2, ZSWIM8, SRI, TP53RK, AC005920.1, LIG3, DCP1A, ANKRD55-AS1, RNF26, EBP, EXOSC4, VNN3P, ARID3C, GCNA, IARS1, PYCR3, ZFAT, ST3GAL6,
ENSG00000260526, H2BC4, THG1L, TLE5, AC243585.2, ZRSR2, GYS1, ABCB10, ZNF417, UNC45A, JAK2, RARS1, ENSG00000243280, ENSG00000225216, ENSG00000278993, AL645941.1, CLGN, RHOC, ENSG00000226819, H2AC9P, PRMT5, NRP2, CAPRIN1, TP53TG1, EIF5A,
RIBC1, AC091917.2, LINC01690, ENSG00000235102, FAM3D, ENSG00000257379, RIPK1, JMJD1C, PEAR1, ORC2, CCNDBP1, UBE2S, ZNF688, SACK1H, MATN4, NDUFV1, MSLNL, MAN1B1, CEP192, MNMIP1, PHC1, RPS7, TJP2, CLPTM1, CDK12,
FO704657.1, ENSG00000271853, ELAVL2, CHRNA6, MFGE8, LOXL1-AS1, CCR5AS, CLASRP, WDR27, PSMD14-DT, C19orf25, KAT7, AGTPBP1, ENSG00000260493, GNL2, MCRIP1, ENSG00000279259, SLC25A32, PRPF40A, HAT1, RSL24D1, ENSG00000269533, LMTK2, ENSG00000279454, TOM1L2,
ABCF2, LOC100130801, TMEM115, ZNF557, LRRC51, DHRS4L2, EXOSC2, NRIP1, PCNT, ENSG00000223544, DLEU1-AS1, RBM22, GBX1, DDX59, DHRS7B, POU5F1, ALPL, KDM4C, LOC101928087, TIMM22, ENSG00000250129, LINC01893, ZCCHC17, SCLT1, SGF29,
KLF11, MAPKAPK3, CTDP1, RPL7P1, LRRC41, AC007278.1, THAP9, PPP1R8, AL160271.2, BAHD1, INO80C, CALM3, ZNF253, FCRL5, SUDS3, WDR59, STAT5B, SCAPER, ENSG00000251301, TIMM23B-AGAP6, LOC124900285, CREBBP, CPLX2, RNU1-1, LINC02652,
CPEB2-DT, DRC12, ZIC3, LOC100652758, CCR7, FCHO1, HMX3, LOC124907725, ENSG00000234261, S100A16, KANSL3, HELB, CENPI, REV3L, LOC105372738, RFK, DIAPH2, DEPDC1-AS1, ENSG00000144785, SCGB1D2, PRPF31, CYB5R4, KATNB1, SPCS2, ZNF503,
ADGRB1, CLCNKB, FAHD2B, ISL2, IGHMBP2, UFD1-AS1, KRT4, PTPN14, ENSG00000237423, MAN2B1, AC008878.3, AC108448.1, AC022182.1, AC078909.1, UBE2V1P4, ARFIP1, PRPF8, VTA1, TCAIM, TRIP11, RNU6-174P, KRT79, TGFBR3, RNASEH1-DT, RAP2B,
ENSG00000234282, ADAP1, ARMH2, AC104187.1, SEC11A, ARHGAP23, ESRRG, EXOC1, AL160411.1, ADAMTS4, LYSMD4, CHD9, C18orf32, UXT, ENSG00000260239, LNX1, AC090360.1, CASD1, RFX6, LOC100421387, NR4A3, AC026770.1, DGKG, YY1, GOLGB1,
ENSG00000234678, MUC20, SIX3-AS1, TRMT10C, SBDSP1, ENSG00000231392, GAK, LINC00515, SLC25A16, DNAJC5, LOC127814295, FAM78A, ZMAT4, H2AC20, ZSWIM1, ENSG00000274915, LINC03040, RGS9, AC087239.1, EIF3D, ENSG00000272524, CPEB1-AS1, POLE2, HECTD4, VPS39,
ADORA2B, ZNF641, DLD, HLA-E, ZFP69, C9orf72, LRRC37A15P, ENSG00000245910, ENSG00000227036, TTC7A, ZFR, HEMK1, PAFAH1B2, CORIN, TSPAN12, SETD1B, LINC01116, AC025265.3, SMIM10L2A, BAZ1A-AS1, HSPD1, UBR7, SMYD3-AS1, PRXL2B, ADGRE3,
CNTRL, PI4KB, AL592146.1, CZIB-DT, CCDC162P, ZNF566, EIF4G2, ROPN1L, LINC02432, THAP8, KLRG2, GRK5, IL4I1, RGL1, RRP36, LARP1, SRSF11, LINC02683, PRPF19, ENSG00000234494, LOC101929609, ENSG00000244619, ENSG00000231909, NRG4, AL158151.4,
RAB4B, GDF15, SSBP1, SNX24, AC074050.2, AL122125.1, NOL8, PHF11, AL158152.2, AC120114.2, ENSG00000253434, PPT2, PSMA2, KIF18B, ENSG00000270136, GALM, UBALD2, FHAD1, FRG1-DT, LINC02210-CRHR1, STARD5, EPHB4, BCO2, AC022001.2, SENP1,
ATP6AP2, ENSG00000164053, GLI1, RTL5, GHRL, PCGF5, SIRT2, DTWD1, ULBP2, ADD3, MRPS9, MIR4422HG, ZBTB35, ENSG00000279584, PIP5K1A, AC022146.2, SCP2, PCYOX1L, OGT, BBOF1, ENSG00000280311, SFSWAP, ATXN7L3-AS1, LOC105377134, RAB3B,
BCL2L13, MECP2, GOLGA7, ENSG00000242272, CEP41, GSR, METTL6, LINC01115, GREB1, GFM1, ZNF7, CFAP184, HMG20B, ENSG00000249494, AC126763.1, ZIC5, ENSG00000275121, SLC35F2, DLG3, FAT3, CYP1B1, MYNN, C2orf69, DXO, PROX1-AS1,
SLC2A8, ZNF749, OSBP2, GARIN1B, UBLCP1, SLC6A6, CYTH1, VSIG1, GLYATL1-AS1, ACSL4, AC020558.1, KRTAP5-AS1, RNU6-92P, TMEM116, GPR107, AURKA, PPP3CA, ENSG00000257989, SPRTN, HDGFL2, HNRNPA3P5, LOC105370777, OTOP2, STXBP5-AS1, KXD1,
BNC1, SEPTIN7P13, RPE, ITM2C, AC093916.1, SYNRG, NKX6-1, LOC100420083, NECAB2, DDX11, NCSTN, DRAP1, CDX2, PSCA, FRS2, MMP24OS, ETFRF1, ENSG00000233509, AP001189.5, ENSG00000219928, DNAAF11, NAP1L2, CFAP418, TACO1, PRPSAP1,
MIATNB, NSUN6, FAM91A1, HIF3A, ATXN2L, FAM221B, RMDN3, ZNF304, LINC00665, PSMC4, ORMDL2, FOXD1, ENSG00000256514, TSEN15, MSANTD4, LINC03100, AL008635.1, YAE1-DT, TMEM186, RNF6, SIX3, HDLBP, FAM234A, ENSG00000261419, SMIM7,
CHI3L2, FERMT2, SUOX, HSD17B14, IGFBP5, AC006441.4, ZNF540, AC005759.1, AC090193.1, LARP7, SIAH2, STIMATE, ZNF850-DT, FLACC1, XPO6, TMUB2, BATF3, UBE2T, SLAMF7, C6orf120, TXNDC16, MICU1, RNF167, NAPSA, ITPRIP,
THAP6, ENSG00000237863, ZER1, INPP5A, TSPAN18, ENSG00000271855, LMO2, LINC00189, ACAA1, LOC124900198, ERI2, NKAPD1, RASSF6, GNB4, ENSG00000250339, PHF6, FUT5, FLVCR1-DT, KCNMB4, IL15, STMN3, ETV1, ZBED5, HABP4, IQGAP2,
LOC101927259, TENT4B, PSMA6, GLIPR1L2, MTRFR, HK1, ANP32E, PGP, KNL1, CHCHD2, PBRM1, TNF, PSMB3, PHC3, ENSG00000206120, CCDC134, UBE2F-SCLY, ASB7, AL022324.3, ZIC1, LOC100130357, FREM2, GABRB1, FAM86C2P, SHANK2-AS3,
NUP93, TSLIG2, AC015878.2, SPECC1, TGIF2-RAB5IF, LOC100422418, MMP11, LINC02172, GUCD1, PASK, NUS1, PYGO2, FARSA, IER5, ENSG00000275198, PROX1, ACSL6, CD2BP2, METTL4, CDC14B, ILF3, CACNA2D4, P3H1, CIAO3, ENSG00000279204,
HLA-DPB1, OGDHL, ZNF185, CCDC14, PTCD1, CTTNBP2NL, ENSG00000253945, ENSG00000255517, ANKRD33, MIR766, LOC105373411, MGAT3, PIPOX, ARPC1A, DLAT, NME7, ENSG00000260992, SUZ12, CYBA, SRPRA, MON1A, LOC124900470, ACVRL1, AC068724.1, ENSG00000236445,
RAX2, TRMT6, LOC100652967, CAT, SRFBP1, DHDH, ZNF219, ZWINT, WNT5A, AC008734.2, ENSG00000272662, EPHA1, CDK19, MAFTRR, DDB2, MRPL50, PSMA3-AS1, LINC-PINT, EFCAB6-DT, SYNPO2L-AS1, ARL2BPP10, NSD3, MAG, KCTD21, OSBPL5,
MYH2, ZNF143-AS1, RSBN1, COPS3, ZNF43, MYO9A, LOC100419318, ENSG00000225880, WDR36, PDE2A, AC025766.1, GUSBP2, AAAS, CEACAM21, AL360268.1, KLK6, LINC02633, FHIT, TRMT5, EIF2A, PSMD8, CORO7-PAM16, VDR, RXRA, LINC01844,
GLIS3, CAP1P2, AKR1E2, SEMA7A, SRP54, RN7SL30P, MRPL16, USP9X, AL132857.1, MIR1538, ATG16L1, PPIF, EIF1AD, PGR, RGS12, AC027644.3, PIK3R4, ENSG00000242814, TWNK, RUNDC1, RPL9, CARMIL2, ACSL3, STIMATE-MUSTN1, PTHLH,
AC013394.1, SH3GL1, PPFIBP1, AMBRA1, CENPT, RSPO4, CNP, UNC119B, AGPS, ZNF736, AC022916.1, TARS2, MINDY2-DT, HLCS, AP1AR, ZNF558, LOC101926964, MAP2K6, OR8B6P, ENSG00000253695, AC022726.1, HMX1, GLYR1, CENPW, SMCR8,
RPL22, NUDCD1, ZNF837, AL354919.2, GPRIN2, ENSG00000261471, MYCBP, DDR1, MICAL2, ENSG00000261242, DGKA, CLTCL1, SBNO2, AP000944.1, PSMB4, AC004702.1, AC073657.1, CNBD2, ENSG00000279504, TMEM191A, ZNF57
